Organism: Homo sapiens
Source: miEAA, miRPathDB GO Biological process mature

microRNAs (14):
- hsa-miR-200c-3p
- hsa-miR-21-5p
- hsa-miR-199b-5p
- hsa-miR-199a-5p
- hsa-miR-199a-3p
- hsa-miR-378a-3p
- hsa-miR-200b-3p
- hsa-miR-145-5p
- hsa-miR-106a-5p
- hsa-miR-205-5p
- hsa-miR-429
- hsa-miR-877-3p
- hsa-miR-107
- hsa-miR-140-5p

microRNA set: positive regulation of vascular endothelial growth factor receptor signaling pathway
